# Adult Cerebral Astrocytoma

Organism: Rattus norvegicus
Source: Rat Genome Database disease ontology annotations
Evidence codes: ISO sequence orthology

Genes annotated directly (1):
- Mmp1 (matrix metallopeptidase 1): susceptibility, ISO PMID:17502998

Identifier: DOID:9005384
Parent terms: is a malignant astrocytoma; is a cerebellar astrocytoma
